# posterior polymorphous corneal dystrophy

Organism: Homo sapiens
Source: Rat Genome Database disease ontology annotations
Evidence codes: IAGP association of genotype and phenotype

A corneal dystrophy that is characterized by changes in Descemet's membrane and endothelial layer.

Genes annotated directly (2):
- VSX1 (visual system homeobox 1): IAGP from ClinVar; IAGP from ClinVar PMID:11978762; IAGP from ClinVar PMID:18626569; 3 more
- ZEB1 (zinc finger E-box binding homeobox 1): IAGP from ClinVar PMID:16252232; IAGP from ClinVar PMID:25741868

Further genes annotated to more specific terms (4):
- SLC4A11 (solute carrier family 4 member 11)
- COL8A2 (collagen type VIII alpha 2 chain)
- GRHL2 (grainyhead like transcription factor 2)
- OVOL2 (ovo like zinc finger 2)

Identifier: DOID:0060457
Synonyms: hereditary polymorphus posterior corneal dystrophy; PPCD; Schlichting dystrophy
Parent terms: is a corneal dystrophy
Child terms with annotated genes: posterior polymorphous corneal dystrophy 4 (1); posterior polymorphous corneal dystrophy 1 (4); posterior polymorphous corneal dystrophy 2 (1); posterior polymorphous corneal dystrophy 3 (1)
